NCG-C00093820-01
Homo sapiens, DGIdb

Targets (5):
- DRD3 (dopamine receptor D3): DTC
- GFER (growth factor, augmenter of liver regeneration): DTC
- KCNH2 (potassium voltage-gated channel subfamily H member 2): DTC
- KDM4E (lysine demethylase 4E): DTC
- MPHOSPH8 (M-phase phosphoprotein 8): DTC
